# oxidoreductase activity, acting on the CH-NH2 group of donors

Organism: Gallus gallus
Source: Gene Ontology annotations
Aspect: molecular function
Evidence codes: IEA electronic annotation

Catalysis of an oxidation-reduction (redox) reaction in which a CH-NH2 group acts as a hydrogen or electron donor and reduces a hydrogen or electron acceptor.

Genes annotated directly (1):
- PNPO (pyridoxamine 5'-phosphate oxidase): enables, IEA

Further genes annotated to more specific terms (20):
A0A8V0X2V5, A0A8V1A7P6, AOC1, AOC3, ASPDH, DAO, GLDC, GLUD2, IL4I1, LOC101751752, LOX, LOXL1, LOXL2, LOXL3, LOXL4, MAOA, MAOB, RNLS, SCARI80, SCARI82

Identifier: GO:0016638
Parent terms: is a oxidoreductase activity
Child terms with annotated genes: oxidoreductase activity, acting on the CH-NH2 group of donors, NAD or NADP as acceptor (3); oxidoreductase activity, acting on the CH-NH2 group of donors, oxygen as acceptor (18); oxidoreductase activity, acting on the CH-NH2 group of donors, disulfide as acceptor (1)
